Gene list: RNF166
Species: Homo sapiens
Database: Harmonizome dataset Pathway Commons Protein-Protein Interactions
Description: ring finger protein 166.  (NCBI Entrez Gene Database, 115992)
Link: http://www.ncbi.nlm.nih.gov/gene/115992
Set type: interacting protein
Association: protein-protein associations from low-throughput or high-throughput protein-protein interaction data
Measurement: association by data aggregation

Genes (17):
- MKRN3 (makorin ring finger protein 3)
- RNF41 (ring finger protein 41)
- TRIM39 (tripartite motif containing 39)
- TRIM9 (tripartite motif containing 9)
- UBC (ubiquitin C)
- UBE2D1 (ubiquitin conjugating enzyme E2 D1)
- UBE2D2 (ubiquitin conjugating enzyme E2 D2)
- UBE2D3 (ubiquitin conjugating enzyme E2 D3)
- UBE2D4 (ubiquitin conjugating enzyme E2 D4)
- UBE2E1 (ubiquitin conjugating enzyme E2 E1)
- UBE2E2 (ubiquitin conjugating enzyme E2 E2)
- UBE2E3 (ubiquitin conjugating enzyme E2 E3)
- UBE2H (ubiquitin conjugating enzyme E2 H)
- UBE2U (ubiquitin conjugating enzyme E2 U)
- UBE2W (ubiquitin conjugating enzyme E2 W)
- UBE2Z (ubiquitin conjugating enzyme E2 Z)
- USP2 (ubiquitin specific peptidase 2)
